Organism: Sus scrofa
Source: Gene Ontology annotations
Aspect: cellular component
Evidence codes: IEA electronic annotation

Genes annotated directly (2):
- F3 (coagulation factor III, tissue factor): part of, IEA
- F7 (coagulation factor VII): part of, IEA

Further genes annotated to more specific terms (12):
FCN2, HTRA2, IMMP1L, IMMP2L, MBL2, PLAUR, SEC11A, SEC11C, SPCS1, SPCS2, SPCS3, THBD

GO term: serine-type peptidase complex
A protein complex which is capable of serine-type peptidase activity.
Identifier: GO:1905286
Parent terms: is a peptidase complex
Child terms with annotated genes: serine-type endopeptidase complex (12)
